# myosin V complex

Organism: Macaca mulatta
Source: Gene Ontology annotations
Aspect: cellular component
Evidence codes: IEA electronic annotation

A myosin complex containing a dimer of class V myosin heavy chains and associated light chains; involved in intracellular transport. Myosin V is a dimeric molecule consisting of conserved motor domains followed by 6 IQ motifs which bind specific light chains and calmodulin. The tail domain is important for cellular localization and cargo binding and can be divided into an alpha-helical coiled coil region and a C-terminal globular region.

Genes annotated directly (1):
- DYNLL2 (dynein light chain LC8-type 2): part of, IEA

Identifier: GO:0031475
Parent terms: is a unconventional myosin complex
